GO term: monoatomic ion homeostasis
Species: Drosophila melanogaster
Database: Gene Ontology annotations
Description: Any process involved in the maintenance of an internal steady state of monoatomic ions within an organism or cell. Monatomic ions (also called simple ions) are ions consisting of exactly one atom.
Identifier: GO:0050801
Parent terms: is a chemical homeostasis
Child terms with annotated genes: intracellular monoatomic ion homeostasis (137); monoatomic cation homeostasis (153)
Aspect: biological process
Evidence codes: IBA biological aspect of ancestor

Genes annotated directly (1):
- Wnk (Wnk kinase): involved in, IBA

Further genes annotated to more specific terms (153):
fh, Vha68-1, Scox, ZnT77C, Vha36-1, Cib2, ZnT86D, Nhe2, CG12061, Fer2LCH, MICU1, emei, sesB, CG5348, Zip42C.1, CG14036, IscU, Calx, CG6908, CG14744, SPoCk, Vha16-3, CG13077, SelG, Zip71B,
CG42638, ZnT33D, Atpalpha, wash, BI-1, Vha16-5, Nhe1, Ae2, uex, ABCB7, Dop1R2, VhaAC45RP, CG16935, nrv1, Trpm, up, Snapin, ZnT35C, Nmdar1, VhaAC45, CG7194, CG11367, CG33672, CG30377, VhaSFD,
Asph, Vha100-2, zyd, JYalpha, PMCA, CG1840, lovit, unc80, Vha55, Ndae1, nrv3, CG11703, Trpgamma, CG14757, SERCA, nrv2, CG1090, Grx3, Rbcn-3A, Vha36-2, Nhe3, Seipin, MICU3, Vha16-2, VhaAC39-2,
CG33932, THADA, anne, ZnT63C, ClC-c, CG9592, scaf6, CG33310, Vha100-5, DAT, AGBE, Itpr, Stim, Vha16-4, MME1, Vha100-3, CG14671, foi, trpl, Syx5, Nckx30C, Atox1, Oamb, Cisd2, Trpml,
GPHR, Catsup, RyR, mfrn, Psn, wfs1, CG14743, Vha100-4, Vha16-1, CG42542, Irp-1A, VhaAC39-1, Cln3, trp, CG10470, Zip99C, CG6230, Ctr1A, CG11825, Mco3, Slc45-1, Wdr24, ATP7, Grx1, CG11975,
CG12376, Fer3HCH, Vha36-3, Fer1HCH, CG13078, CG5157, Vha100-1, Dop1R1, VGlut, EMRE, Rbcn-3B, CG8399, CG5421, Pdfr, CG4704, Pdzd8, CG13223, Ctr1B, CG17167, MCU, ZnT49B, Vha68-2, Mco4, Irp-1B, Mvl,
CG17593, CG5250, Cpn
